# CLN3

Organism: Homo sapiens
Source: Harmonizome dataset Pathway Commons Protein-Protein Interactions
Set type: interacting protein
Association: protein-protein associations from low-throughput or high-throughput protein-protein interaction data
Measurement: association by data aggregation

ceroid-lipofuscinosis, neuronal 3. This gene encodes a protein that is involved in lysosomal function. Mutations in this, as well as other neuronal ceroid-lipofuscinosis (CLN) genes, cause neurodegenerative diseases commonly known as Batten disease or collectively known as neuronal ceroid lipofuscinoses (NCLs). Many alternatively spliced transcript variants have been found for this gene. [provided by RefSeq, Jul 2008] (NCBI Entrez Gene Database, 1201)

Genes (92):
ABCD3 ADGRL2 AFG3L2 ARF3 ARF4 ARF5 ARMC6 ATG7 ATP1A1 ATP2A2 ATP5MG AUP1 CALU CAND1 CCDC47 CDS2 CKAP4 COX15 CPT1A CSE1L CYC1 DBH DDOST DDX20 DPM1
ECPAS ELAVL1 EMD ERLIN2 ESYT2 FADS2 FANCI FAR1 FKBP8 GANAB GCN1 GEMIN4 HACD3 HACL2 HSD17B12 IMMT IRAK1 KCNIP3 LPGAT1 MAX MICOS13 MYC NPEPPS NUP205 NUP93
PHB1 PHGDH PRKDC RCN2 RIF1 RPN1 RPN2 SAMM50 SBDS SCAMP3 SEC61A1 SEC61A2 SFXN1 SFXN3 SFXN4 SIGMAR1 SLC25A1 SLC25A10 SLC25A11 SLC25A13 SLC25A22 SLC25A3 SLC25A4 SLC25A5 SLC25A6
SLC35B2 SSR4 STRA6 TAF1 TECR TELO2 TFRC TMEM33 TMPO TRIP13 UBC UNC45A UQCRC2 VDAC2 XPO1 XPO5 XPOT

Link: http://www.ncbi.nlm.nih.gov/gene/1201
